intraciliary transport
Macaca mulatta, Gene Ontology annotations

The bidirectional movement of large protein complexes along microtubules within a cilium, mediated by motor proteins.

Identifier: GO:0042073
Synonyms: intraflagellar transport; intraflagellar transport involved in cilium organization; intraflagellar transport involved in microtubule-based flagellum organisation
Parent terms: is a transport along microtubule; part of cilium organization
Child terms with annotated genes: intraciliary anterograde transport (6); intraciliary retrograde transport (16); intraciliary transport involved in cilium assembly (7)
Aspect: biological process
Evidence codes: IBA biological aspect of ancestor; IEA electronic annotation

Genes annotated directly (5):
- F7FQT4: involved in, IBA; IEA
- IFT27 (intraflagellar transport 27): involved in, IEA; IBA
- IFT46 (intraflagellar transport 46): involved in, IEA; IBA
- IFT70A (intraflagellar transport 70A): involved in, IBA; IEA
- IFT81 (intraflagellar transport 81): involved in, IEA; IBA

Genes annotated directly: involved in, IEA (7):
- DYNC2I1 (dynein 2 intermediate chain 1)
- IFT122 (intraflagellar transport 122)
- IFT25 (intraflagellar transport 25)
- IFT56 (intraflagellar transport 56)
- IFT74 (intraflagellar transport 74)
- KIF3B (kinesin family member 3B)
- WDR35 (WD repeat domain 35)

Genes annotated directly: involved in, IBA (12):
CILK1 DYNC2I2 IFT172 IFT52 IFT54 IFT57 IFT88 LCA5 LCA5L LOC114669927 MAK RPGR

Further genes annotated to more specific terms (14):
ARRB1, CEP131, DYNC2H1, DYNC2LI1, DYNLL1, DYNLT2B, GRK2, IFT140, IFT43, PCM1, SSX2IP, TTC21A, TTC21B, WDR19
